establishment of localization in cell
Xenopus tropicalis, Gene Ontology annotations

Any process, occurring in a cell, that localizes a substance or cellular component. This may occur via movement, tethering or selective degradation.

Identifier: GO:0051649
Synonyms: establishment of localisation in cell
Parent terms: is a establishment of localization; part of cellular localization
Child terms with annotated genes: neurotransmitter secretion (49); synaptic vesicle exocytosis (42); iron import into cell (2); insulin secretion involved in cellular response to glucose stimulus (3); synaptic vesicle recycling (20); intracellular transport (672); protein insertion into mitochondrial membrane (8); establishment of spindle localization (22); establishment of vesicle localization (45); establishment of centrosome localization (1); synaptic vesicle lumen acidification (4); neurotransmitter loading into synaptic vesicle (11); neurotransmitter reuptake (3); synaptic vesicle cycle (79); presynaptic endocytosis (16)
Aspect: biological process
Further genes annotated only to more specific terms: 778
Evidence codes: IEA electronic annotation

Genes annotated directly: acts upstream of or within, IEA (5):
- ift122 (intraflagellar transport 122)
- rab44 (RAB44, member RAS oncogene family)
- slc18a2 (solute carrier family 18 member A2)
- slc18a3 (solute carrier family 18 (vesicular acetylcholine transporter), member 3)
- stxbp1 (syntaxin binding protein 1)
